Organism: Caenorhabditis elegans
Source: WormBase phenotype annotations

Genes whose perturbation gives this phenotype (25):
- paqr-2 (Adiponectin receptor protein): (allele) WBPaper00044247; (allele) WBPaper00049467
- ina-1 (Integrin alpha ina-1): (allele) WBPaper00002978
- tat-5 (Phospholipid-transporting ATPase;putative phospholipid-transporting ATPase tat-5): (allele) WBPaper00032450
- epi-1 (Laminin-like protein epi-1): (allele) WBPaper00002978
- unc-39 (Homeobox protein unc-39): (allele) WB:WBVar00143068; (RNAi) WBPaper00024327
- polq-1 (DNA polymerase theta): (allele) WBPaper00002978
- fam-2: (allele) WBPaper00002978
- mau-4: (allele) WB:WBVar00241249
- fam-1: (allele) WBPaper00002978
- unc-73 (CRAL-TRIO domain-containing protein;DH domain-containing protein;Rho guanine nucleotide exchange factor 26;Triple functional domain protein): (allele) WBPaper00002978
- smc-4 (Structural maintenance of chromosomes protein 4): (allele) WBPaper00032450
- ceh-10 (Homeobox protein ceh-10): (allele) WBPaper00002978
- mig-2 (Ras-related C3 botulinum toxin substrate 1;Signal recognition particle protein): (allele) WBPaper00002978
- vab-8 (Kinesin-like protein vab-8): (allele) WBPaper00002978
- can-1: (allele) WB:WBVar00241528
- mnp-1 (Matrix non-peptidase homolog 1): (allele) WBPaper00002978
- kle-2 (Condensin-2 complex subunit kle-2): (allele) WBPaper00032450
- let-19 (Mediator of RNA polymerase II transcription subunit 13): (RNAi) WBPaper00024228
- cam-1 (Tyrosine-protein kinase receptor cam-1): (allele) WBPaper00002978; (allele) WBPaper00031110
- mrps-18A (28S ribosomal protein S18a, mitochondrial): (RNAi) WBPaper00049467
- unc-34 (VASP tetramerization domain-containing protein;VASP_tetra domain-containing protein;WH1 domain-containing protein): (allele) WBPaper00002978; (allele) WB:WBVar00143110
- rac-2 (Ras-related protein rac-2): (RNAi) WBPaper00005004
- cam-2: (allele) WBPaper00002978
- iglr-2 (Immunoglobulin domain and leucine-rich repeat-containing protein 2): (allele) WBPaper00049467; (RNAi) WBPaper00049467
- capg-2 (CAP-G condensin subunit): (allele) WBPaper00032450

Phenotype: tail withered
The girth of the region posterior to the vulva is reduced compared to that anterior to the vulva (the Wit phenotype). In C. elegans this phenotype is associated with anteriorward misplacement of the CAN neurons.
Identifier: WBPhenotype:0000230
Parent terms: is a tail morphology variant
